# PMC6418038-Table 5.XLSX-DM sites-DM Site Genes In Dataset DMPK

Organism: Homo sapiens
Source: Enrichr library Rummagene kinases
Set type: gene sets mined from supplementary tables of open-access papers
Resource: https://rummagene.com/

Genes (294):
AARS1, ABCA1, ABCB11, ACE, ACKR3, ACVR2B, ADCY9, AGRN, ANGPT1, ANKH, ANKS1B, AP1G1, APAF1, APBB1, APEX1, ARID5B, ARRB2, ATP1B1, ATP2B1, BATF, BAX, BDNF, BICD1, BMP5, BMPR1B,
BNIP3L, BOP1, BTG2, CACNA1D, CACNA1G, CALCR, CAP2, CAV1, CCDC80, CCNA1, CCNA2, CCND2, CDC42BPA, CDC42EP4, CDC45, CDH2, CDK18, CDK5, CFB, CKB, CLDN1, CLDN7, CLSTN2, CRHR1, CRLF1,
CRNKL1, CTPS1, CWC25, CXADR, CXXC5, CYB5A, CYP26B1, CYP4B1, CYTH3, DBN1, DCAF6, DCPH1, DDX17, DHCR7, DLG2, DMTN, DSCAM, DYRK2, ECHDC2, EFNB2, EGR2, EPO, ERBB2, ERF, ESR2,
FABP3, FAM162A, FBLN2, FGB, FOSL2, FOXO1, FOXO3, G6PD, GAD2, GADD45A, GATA4, GCLC, GCSH, GHRHR, GIPC2, GJA1, GLI2, GNE, GPC1, GPD2, GPSM2, GPX1, GRIA1, GRIP1, GSR,
HDAC11, HDAC4, HDAC5, HIF1A, HMGCS1, HSD17B1, HSP90AB1, HSP90AB3P, HSP90B1, HSP90B2P, HSPA5, HSPA9, HSPB8, HTR5A, HTRA1, IL1R1, INPP5K, IP6K1, IPO4, IQGAP1, IRF1, ITGA1, ITGB2, ITIH4, JAG1,
JAK2, KCND3, KCNN2, KDR, KIT, KRT8, L1CAM, LINC02210-CRHR1, LOXL4, LPCAT2, MAK, MAPK14, MBP, MCM2, MCM3, MCM6, MLH1, MMP13, MMP2, MTMR4, MTTP, MX1, MX2, MXD1, MYBL1,
MYBL2, MYH7, MYLK, NCAM1, NCOA2, NCOA3, NELL2, NET1, NFATC3, NFE2L2, NHERF1, NOS1, NPY1R, NR1H3, NR2C1, NR4A1, NR5A2, NRF1, NRIP1, NRP2, NTN1, NTRK3, NXPH1, OGDH, OGN,
OTOF, OXCT1, P4HB, PAM, PAPSS2, PARD6B, PARP1, PDE4B, PDGFB, PFKL, PGRMC1, PIK3R2, PIK3R3, PITPNA, PKMYT1, PLA2G10, PLA2G4A, PMP22, POLA1, POU1F1, PPL, PPP1R3C, PPP1R9B, PPP2R2C, PPP3CA,
PPP3R1, PRKCB, PRKCD, PROM1, PRPS1, PSMB2, PTGER2, PTGIS, PTPN13, PTPN2, PTPN5, PTPRN, PVALB, RAP1A, RARA, RARB, RARS1, RASGRP2, RCL1, RDH10, RER1, RETREG3, RGS1, RGS18, RND1,
RPN2, RUNX2, SATB1, SBF1, SBK1, SDC2, SELP, SEMA3B, SEMA3F, SEZ6, SFRP1, SFXN5, SGK1, SIAH2, SLC24A3, SLC5A5, SLC7A8, SLC8A1, SLCO2B1, SMAD9, SMPDL3A, SNAP25, SNED1, SOCS1, SOX5,
SRC, SSR2, STK32B, STX3, SYK, SYP, SYT11, SYT3, TARDBP, TESK1, TGFBR1, TGFBR2, TGFBR3, THRA, THRB, TIAM1, TIMM13, TJP1, TLR2, TMF1, TNNT2, TP63, TPD52, TPD52L1, TPM1,
TRAF3, TRHDE, TRIM25, TSPAN5, TUBG1, TXN, UBL3, VAPA, VIPR1, VPS11, VWF, WNT5B, WNT7B, WRAP73, XPA, XPO1, YWHAH, ZBTB20, ZNF148

Study: PMC6418038
